Set: GOBP_ENDODERMAL_CELL_FATE_SPECIFICATION
Species: Homo sapiens
Database: MSigDB 2026.2.Hs, GO biological process
Description: endodermal cell fate specification
Exact source: GO:0001714

Members (7):
- NANOG (Nanog homeobox)
- SOX2 (SRY-box transcription factor 2)
- DKK1 (dickkopf Wnt signaling pathway inhibitor 1)
- MESP1 (mesoderm posterior bHLH transcription factor 1)
- POU5F1 (POU class 5 homeobox 1)
- EOMES (eomesodermin)
- SOX17 (SRY-box transcription factor 17)
